Set: MP:0002856 abnormal vestibular ganglion morphology
Species: Mus musculus
Database: Enrichr library MGI Mammalian Phenotype 2017
Set type: genes associated with a phenotype

Genes (11):
Arsa, Atf2, Bdnf, Grxcr1, Man2b1, Mcoln3, Otop1, Pou4f1, Scube1, Slc9a1, Tfap2a
